Relations of Homo sapiens ELOA in curated interaction databases, through Pathway Commons

ELOA interacts with AFF4 (BioGRID) [PMID 33298525]; AKR7L (BioGRID) [PMID 33961781]; ANAPC15 (BioGRID) [PMID 33961781]; ANO7 (BioGRID) [PMID 32176628]; ANTXR2 (IntAct/BioGRID) [PMID 28514442]; APEX1 (BioGRID) [PMID 34079125]; ARHGAP26 (IntAct/BioGRID) [PMID 27173435]; ASB9 (BioGRID) [PMID 17148442]; AXIN2 (IntAct/BioGRID) [PMID 32296183]; BACH2 (IntAct/BioGRID) [PMID 32296183]; BARD1 (BioGRID) [PMID 22990118]; BRCA1 (BioGRID) [PMID 25184681]; BRD4 (BioGRID) [PMID 32416067]; BTN2A1 (HPRD) [PMID 16189514]; C9orf78 (BioGRID) [PMID 35241646]; CBX3 (BioGRID) [PMID 34079125]; CBY2 (IntAct/BioGRID) [PMID 25416956]; CCDC57 (IntAct/BioGRID) [PMID 32296183]; CDC14B (IntAct/BioGRID) [PMID 27880917]; CDC73 (BioGRID) [PMID 33298525]; CDK12 (BioGRID) [PMID 22939629]; CDK7 (IntAct/BioGRID) [PMID 29568061]; CDK8 (IntAct/BioGRID) [PMID 29568061]; CDR2L (IntAct/BioGRID) [PMID 32296183]; CEP57L1 (IntAct/BioGRID) [PMID 25416956].
ELOA interacts with CEP70 (IntAct/BioGRID) [PMID 25416956]; CFAP141 (BioGRID) [PMID 33961781]; CHAF1A (BioGRID) [PMID 26344197]; CHD3 (BioGRID) [PMID 28977666]; CHD4 (BioGRID) [PMID 28977666]; CNTROB (IntAct/BioGRID) [PMID 32296183]; COIL (BioGRID) [PMID 34079125]; COL8A1 (BioGRID) [PMID 33961781]; CORO1B (BioGRID) [PMID 35831314]; CSNK1E (BioGRID) [PMID 24981860]; CSNK2A2 (BioGRID) [PMID 35271311]; CTR9 (IntAct/BioGRID) [PMID 24981860, 26496610, 27173435, 33298525]; CTTN (BioGRID) [PMID 24981860]; CUL3 (IntAct/BioGRID) [PMID 27173435]; CUL5 (IntAct/BioGRID/HPRD) [PMID 11384984, 19037258, 25878247, 28292928, 30794906]; CYCS (BioGRID) [PMID 33961781]; DDRGK1 (BioGRID) [PMID 32807901]; DDX23 (BioGRID) [PMID 34079125]; DHX40 (BioGRID) [PMID 34079125]; DHX8 (BioGRID) [PMID 34079125]; DISC1 (IntAct) [PMID 31413325]; DLGAP1-AS2 (BioGRID) [PMID 36376892]; DLST (BioGRID) [PMID 35831314]; DYNC1LI1 (BioGRID) [PMID 35831314]; ECT2 (BioGRID) [PMID 22990118].
ELOA interacts with EHHADH (BioGRID) [PMID 33961781]; ELOB (BioGRID/HPRD) [PMID 7660122, 7660129, 10692460, 11384984, 12048197, 18187417 and 3 more]; ELOC (BioGRID/HPRD) [PMID 7660122, 7660129, 10449727, 10692460, 11384984, 18187417 and 2 more]; ERCC6 (BioGRID) [PMID 28292928]; EVI5 (IntAct/BioGRID) [PMID 32296183]; EZH1 (BioGRID) [PMID 33961781]; FAM9B (IntAct/BioGRID) [PMID 25416956]; FBL (IntAct/BioGRID) [PMID 29568061, 34079125]; FCHO1 (IntAct/BioGRID) [PMID 32296183]; FMR1 (IntAct) [PMID 31413325]; FSBP (IntAct/BioGRID) [PMID 19060904]; FXR1 (IntAct/BioGRID) [PMID 32296183]; GAGE5 (BioGRID) [PMID 33961781]; GMCL1 (IntAct/BioGRID) [PMID 25416956, 32296183]; GNL2 (BioGRID) [PMID 33961781]; GOLGA6A (IntAct/BioGRID) [PMID 32296183]; GRIPAP1 (IntAct/BioGRID) [PMID 32296183]; H2AJ (BioGRID) [PMID 33961781]; H2BC10 (BioGRID) [PMID 34079125]; H2BC4 (BioGRID) [PMID 34079125]; H2BC6 (BioGRID) [PMID 34079125]; H2BC7 (BioGRID) [PMID 34079125]; H2BC8 (BioGRID) [PMID 34079125]; H3-3A (BioGRID) [PMID 36089195]; H3-3B (BioGRID) [PMID 36089195].
ELOA interacts with H3C1 (IntAct/BioGRID) [PMID 29568061, 36089195]; H3C10 (IntAct/BioGRID) [PMID 29568061, 36089195]; H3C11 (IntAct/BioGRID) [PMID 29568061, 36089195]; H3C12 (IntAct/BioGRID) [PMID 29568061, 36089195]; H3C2 (IntAct/BioGRID) [PMID 29568061, 36089195]; H3C3 (IntAct/BioGRID) [PMID 29568061, 36089195]; H3C4 (IntAct/BioGRID) [PMID 29568061, 36089195]; H3C6 (IntAct/BioGRID) [PMID 29568061, 36089195]; H3C7 (IntAct/BioGRID) [PMID 29568061, 36089195]; H3C8 (IntAct/BioGRID) [PMID 29568061, 36089195]; HABP4 (BioGRID) [PMID 28695742]; HADHB (IntAct/BioGRID) [PMID 30021884]; HDAC2 (BioGRID) [PMID 30737378]; HIVEP1 (BioGRID) [PMID 32296183]; HOMEZ (IntAct/BioGRID) [PMID 25416956, 32296183]; IFI16 (BioGRID) [PMID 31665637]; IFI27L1 (BioGRID) [PMID 33961781]; INTS1 (BioGRID) [PMID 33298525]; INTS12 (BioGRID) [PMID 33298525]; INTS2 (BioGRID) [PMID 33298525]; INTS4 (BioGRID) [PMID 33298525]; INTS7 (BioGRID) [PMID 33298525]; JAKMIP2 (IntAct/BioGRID) [PMID 25416956]; KANK2 (IntAct/BioGRID) [PMID 32296183]; KAT8 (BioGRID) [PMID 19766566].
ELOA interacts with KLHL2 (IntAct/BioGRID) [PMID 32296183]; KNOP1 (BioGRID) [PMID 24981860]; KRT40 (IntAct/BioGRID) [PMID 25416956]; KRTAP10-3 (BioGRID) [PMID 25416956]; KXD1 (IntAct/BioGRID) [PMID 32296183]; LBH (BioGRID) [PMID 33961781]; LEO1 (IntAct/BioGRID) [PMID 26496610, 27173435, 33298525]; LINC02910 (BioGRID) [PMID 33961781]; LMNA (BioGRID) [PMID 24623722]; LRPAP1 (BioGRID) [PMID 24981860]; LYAR (BioGRID) [PMID 24981860]; LZTS1 (IntAct/BioGRID) [PMID 32296183]; LZTS2 (IntAct/BioGRID) [PMID 28514442, 33961781]; MAPT (IntAct/BioGRID) [PMID 26269332]; MAX (BIND) [PMID 12808131]; MCC (IntAct/BioGRID) [PMID 32296183]; MDFI (IntAct/BioGRID) [PMID 25416956, 32296183]; MED21 (HPRD) [PMID 9305922]; MED26 (BioGRID) [PMID 21729782]; MID1 (IntAct/BioGRID) [PMID 32296183]; MID2 (IntAct/BioGRID) [PMID 25416956]; MYC (BIND/BioGRID) [PMID 12808131, 30415952, 35013218, 36424410]; NAA40 (BioGRID) [PMID 33916271]; NAB2 (IntAct/BioGRID) [PMID 32296183]; NACC1 (IntAct/BioGRID) [PMID 32296183].
ELOA interacts with NAF1 (IntAct/BioGRID) [PMID 32296183]; NEDD8 (BioGRID) [PMID 25878247]; NFIC (BioGRID) [PMID 35831314]; NFKBID (IntAct/BioGRID) [PMID 32296183]; NIFK (BioGRID) [PMID 34079125]; NINL (IntAct/BioGRID) [PMID 16189514]; NOP56 (BioGRID) [PMID 34079125]; NRXN1 (IntAct/BioGRID) [PMID 27173435]; NTRK1 (BioGRID) [PMID 25921289]; NUP205 (BioGRID) [PMID 35831314]; OGA (BioGRID) [PMID 35831314]; OGT (BioGRID) [PMID 32994395]; ONECUT1 (BIND) [PMID 14988562]; PAF1 (BioGRID) [PMID 33298525]; PARN (BioGRID) [PMID 35831314]; PARP1 (BioGRID) [PMID 34079125]; PEA15 (BioGRID) [PMID 33961781]; PER2 (IntAct/BioGRID) [PMID 32296183]; PES1 (BioGRID) [PMID 25825154]; PHF6 (BioGRID) [PMID 24981860]; PIP4K2A (BioGRID) [PMID 24981860]; PIP4K2C (BioGRID) [PMID 24981860]; PLCB3 (BioGRID) [PMID 35831314]; PLEKHA4 (BioGRID) [PMID 31091453]; PLK4 (IntAct/BioGRID) [PMID 25416956, 32296183].
ELOA interacts with POLR1E (BioGRID) [PMID 34079125]; POLR1G (BioGRID) [PMID 34079125]; POLR2A (BioGRID) [PMID 16957778, 19037258, 33298525]; POLR2B (BioGRID) [PMID 16957778, 33298525]; POLR2C (BioGRID) [PMID 16957778]; POLR2D (BioGRID) [PMID 16957778]; POLR2E (BioGRID) [PMID 16957778]; POLR2F (BioGRID) [PMID 16957778]; POLR2G (BioGRID) [PMID 16957778]; POLR2H (BioGRID) [PMID 16957778]; POLR2I (BioGRID) [PMID 16957778]; POLR2J (BioGRID) [PMID 16957778]; POLR2K (BioGRID) [PMID 16957778]; POLR2L (BioGRID) [PMID 16957778]; PPFIA1 (IntAct/BioGRID) [PMID 32296183]; PPP1R10 (BioGRID) [PMID 24981860]; PRDM6 (IntAct/BioGRID) [PMID 32296183]; PRMT5 (IntAct/BioGRID) [PMID 32296183]; PRPF19 (BioGRID) [PMID 33298525]; PRPF3 (BioGRID) [PMID 24981860, 33298525]; PRPF4 (BioGRID) [PMID 24981860]; PRPF6 (BioGRID) [PMID 33298525]; PSENEN (BioGRID) [PMID 33961781]; PSMB9 (BioGRID) [PMID 16957778]; RABEP1 (IntAct/BioGRID) [PMID 32296183].
ELOA interacts with RAD18 (BioGRID) [PMID 36376892]; RAD54B (BioGRID) [PMID 19060904]; RAF1 (BioGRID) [PMID 36244648]; RAP1A (BioGRID/HPRD) [PMID 15207703]; RBX1 (HPRD) [PMID 11384984]; REXO1 (BioGRID/HPRD) [PMID 12943681, 33298525]; RHOB (BioGRID) [PMID 34079125]; RNF4 (BioGRID) [PMID 29180619]; RNF40 (BioGRID) [PMID 35831314]; RPGRIP1L (IntAct/BioGRID) [PMID 26638075]; RPL31 (BioGRID) [PMID 34079125]; RPS21 (BioGRID) [PMID 24981860]; RPS24 (BioGRID) [PMID 34079125]; RPS6 (IntAct/BioGRID) [PMID 29568061, 34079125]; RUSF1 (BioGRID) [PMID 33961781]; SART1 (BioGRID) [PMID 33298525]; SERBP1 (BioGRID) [PMID 28695742]; SIRPA (BioGRID) [PMID 19299420]; SKIC8 (BioGRID) [PMID 33298525]; SLC13A2 (IntAct/BioGRID) [PMID 28514442]; SLX4 (BioGRID) [PMID 37071664]; SMC5 (IntAct) [PMID 36373674]; SNRNP70 (BioGRID) [PMID 29802200]; SOCS1 (BioGRID/HPRD) [PMID 10051596, 11384984, 29991678]; SOX2 (BioGRID) [PMID 34732716].
ELOA interacts with SPCS1 (BioGRID) [PMID 33961781]; SPECC1L (IntAct/BioGRID) [PMID 32296183]; SPOUT1 (BioGRID) [PMID 24981860]; SRRM1 (BioGRID) [PMID 24981860]; SSH3 (BioGRID) [PMID 35831314]; SSRP1 (BioGRID) [PMID 33298525]; STUB1 (BioGRID) [PMID 36376892]; SUPT16H (BioGRID) [PMID 33298525]; SUPT5H (BioGRID) [PMID 33298525]; SUPT6H (BioGRID) [PMID 33298525]; TACO1 (BioGRID) [PMID 24981860]; TAF1 (BIND) [PMID 12808131]; TCAF1 (BioGRID) [PMID 35831314]; TCEAL7 (BioGRID) [PMID 33961781]; TERF2IP (BioGRID) [PMID 34079125]; TIPARP (BioGRID) [PMID 35439318]; TMEM14B (BioGRID) [PMID 33961781]; TNIP1 (IntAct/BioGRID) [PMID 32296183]; TNIP2 (BioGRID) [PMID 27609421]; TP53BP2 (BioGRID) [PMID 32296183]; TRIM21 (BioGRID) [PMID 36376892]; TRIM25 (BioGRID) [PMID 36376892]; TRIM28 (BioGRID) [PMID 35831314]; TRIM37 (IntAct/BioGRID) [PMID 32296183]; TRIM54 (IntAct/BioGRID) [PMID 25416956].
ELOA interacts with TRIM67 (BioGRID) [PMID 36215168]; TSFM (HPRD) [PMID 11384984]; TUBA8 (BioGRID) [PMID 33961781]; TXN (IntAct) [PMID 34237247]; U2SURP (BioGRID) [PMID 33298525]; UBAC1 (BioGRID) [PMID 35831314]; UBE3C (BioGRID) [PMID 36376892]; UHRF1 (BioGRID) [PMID 36376892]; USP53 (BioGRID) [PMID 35654790]; VHL (BioGRID/HPRD) [PMID 11384984, 12048197]; VIRMA (BioGRID) [PMID 29507755]; WSB1 (HPRD) [PMID 11384984]; XRCC6 (BioGRID) [PMID 30585729]; YWHAE (BioGRID) [PMID 19766566]; YWHAZ (BioGRID) [PMID 19766566]; ZNF330 (BioGRID) [PMID 34079125]; ZNF792 (IntAct/BioGRID) [PMID 32296183]; ZRANB1 (BioGRID) [PMID 35944360].